pes valgus
Mus musculus, Mouse Genome Informatics, Mammalian Phenotype annotations of single-gene genotypes

an outward deviation of the foot at the talocalcaneal or subtalar joint

Identifier: MP:0031291
Synonyms: valgus foot deformity
Parent terms: is a abnormal hindlimb morphology; is a abnormal autopod morphology

Genes whose perturbation gives this phenotype (1):
- Smoc1 (SPARC related modular calcium binding 1): Smoc1<Tn(sb-lacZ,GFP)IR3.PV384Jtak>/Smoc1<Tn(sb-lacZ,GFP)IR3.PV384Jtak> PMID:21194678
